Structure: trapezius
Species: Mus musculus
Database: Alliance of Genome Resources curated wild-type expression
Identifier: EMAPA:18183
Parent terms: is a pectoral girdle and thoracic body wall muscle
Aspect: anatomical structure

Genes expressed here (11):
- Pygm (muscle glycogen phosphorylase): (TS23, RNA in situ) PMID:21267068
- Msc (musculin): (TS22, RNA in situ) PMID:32193486
- Aco1 (aconitase 1): (TS23, RNA in situ) PMID:21267068
- Aurka (aurora kinase A): (TS25, RNA in situ) PMID:9205101; (TS23, RNA in situ) PMID:9205101
- Mc1r (melanocortin 1 receptor): (TS25, RNA in situ) PMID:29316344
- Ephb4 (Eph receptor B4): (TS24, RNA in situ) PMID:7478528
- Ephb3 (Eph receptor B3): (TS24, RNA in situ) PMID:7478528
- Tmem14c (transmembrane protein 14C): (TS23, RNA in situ) PMID:21267068
- Pitx2 (paired-like homeodomain transcription factor 2): (TS28, knock-in reporter) PMID:17166778; (TS22, knock-in reporter) PMID:17166778
- Actc1 (actin, alpha, cardiac muscle 1): (TS22, knock-in reporter) PMID:25605943
- Nat10 (N-acetyltransferase 10): (TS23, RNA in situ) PMID:21267068
